regulation of smooth muscle contraction (GO:0006940)
Caenorhabditis elegans, WormEnrichr library GO Biological Process GeneRIF Predicted zscore

Set type: genes predicted for the term from their co-expression with genes already linked to it

Genes (200):
ace-3, afd-1, aff-1, agr-1, ajm-1, ama-1, apl-1, aqp-2, arid-1, ark-1, atf-2, atf-8, atg-9, attf-3, B0286.1, B0353.1, B0393.5, bet-1, C05E11.7, C06B8.7, C07D10.1, C08G5.7, C08G9.2, C09F5.1, C13F10.1,
C14H10.2, C33D9.6, C34B4.4, C35A11.2, C35E7.4, C36E6.2, cbp-1, ccep-290, cdgs-1, cdh-9, ceh-48, chd-7, chtb-2, chts-1, cip-2A, clc-2, clc-5, clec-78, col-121, col-76, cpn-2, csnk-1, cutl-28, cwn-2, daf-19,
del-2, dex-1, dlgr-1, dot-1.1, dpy-10, dpy-14, dpy-17, dpy-21, dyf-19, eat-16, ebax-1, egrh-3, elf-1, elt-6, eva-1, exc-6, eya-1, F07C6.4, F09E10.6, F11D5.1, F13H10.5, F14B4.1, F20D6.10, F26F12.4, F27C8.2,
F31C3.6, F31D4.5, F45E1.1, F47G4.4, F48E3.9, F52G3.1, F55D12.1, F55D12.5, F56C9.8, F57B1.6, F59B10.2, F59F5.7, fbxo-11.2, fhod-1, ftt-2, gcy-34, gei-13, gei-4, grdn-1, hbl-1, hch-1, hhat-2, hmr-1, hrpu-1, hsp-12.2,
ifa-3, ift-81, insc-1, K02G10.15, K09F5.6, lat-1, ldb-1, let-526, lev-8, lhfp-4, lin-38, lron-11, lron-13, M03C11.3, mab-20, magu-4, maph-9, marc-4, math-41, mbk-2, mcd-1, mec-6, mel-11, nab-1, nhr-91,
nssp-84, osg-1, pac-1, phf-10, pis-1, pop-1, ppm-1.D, pqn-15, pqn-20, pqn-27, pqn-41, pqn-73, pqn-80, pqn-87, ptp-4A2, ptr-25, pxf-1, R05G9R.1, R06A10.4, rga-2, rga-4, ric-3, rin-1, sam-10, sas-1,
sax-7, sdn-1, sel-8, set-16, set-19, set-26, snrp-200, sop-3, spat-3, src-1, ssl-1, sut-2, syg-2, T04C12.1, T05A7.11, T09D3.3, T15B12.1, T18D3.6, T20F5.4, tag-273, tmd-2, tmie-1, top-2, tres-1, trx-1,
tsct-2, tsp-11, tsp-17, tsp-20, twk-11, twk-18, twk-31, unc-34, unc-71, vab-1, vab-9, W04A8.6, W06F12.2, wnk-1, Y110A2AL.4, Y116F11A.6, Y34D9A.7, Y47H9C.14, Y53F4B.20, ZC449.5, zfp-3, ZK1010.8, ZK287.1, ZK822.1, ztf-30
